# GO0051798 positive regulation of hair follicle development

Organism: Mus musculus
Source: miEAA, miRWalk GO mature

microRNAs (6):
mmu-miR-31-5p, mmu-miR-124-3p, mmu-mir-483, mmu-miR-351-5p, mmu-miR-298-5p, mmu-miR-125b-5p
